# erythrocyte maturation

Organism: Sus scrofa
Source: Gene Ontology annotations
Aspect: biological process
Evidence codes: IEA electronic annotation

A developmental process, independent of morphogenetic (shape) change, that is required for an erythrocyte to attain its fully functional state.

Genes annotated directly (3):
- NEMP1 (nuclear envelope integral membrane protein 1): involved in, IEA
- TENT4B (terminal nucleotidyltransferase 4B): involved in, IEA
- ZBTB7A (zinc finger and BTB domain containing 7A): involved in, IEA

Further genes annotated to more specific terms (1):
PLEK2

Identifier: GO:0043249
Synonyms: RBC maturation; red blood cell maturation
Parent terms: is a cell maturation; part of erythrocyte development
Child terms with annotated genes: enucleate erythrocyte maturation (2)
